# PA(18:1(9Z)/18:1(9Z))

Organism: Homo sapiens
Source: Harmonizome dataset HMDB Metabolites of Enzymes
Set type: metabolite
Association: protein-metabolite associations by manual literature curation
Measurement: association by literature curation

Genes (60):
- PLPP6 (phospholipid phosphatase 6)
- DGKB (diacylglycerol kinase beta)
- ATP8A1 (ATPase phospholipid transporting 8A1)
- DGKD (diacylglycerol kinase delta)
- ATP10D (ATPase phospholipid transporting 10D (putative))
- ATP8A2 (ATPase phospholipid transporting 8A2)
- DGKK (diacylglycerol kinase kappa)
- PLPP2 (phospholipid phosphatase 2)
- MOGAT2 (monoacylglycerol O-acyltransferase 2)
- DGKE (diacylglycerol kinase epsilon)
- DGKZ (diacylglycerol kinase zeta)
- ACAP1 (ArfGAP with coiled-coil, ankyrin repeat and PH domains 1)
- ATP10A (ATPase phospholipid transporting 10A (putative))
- ATP11C (ATPase phospholipid transporting 11C (ATP11C blood group))
- PLPP4 (phospholipid phosphatase 4)
- CDS1 (CDP-diacylglycerol synthase 1)
- PLCD3 (phospholipase C delta 3)
- AGPAT5 (1-acylglycerol-3-phosphate O-acyltransferase 5)
- LIPI (lipase I)
- RAB11FIP2 (RAB11 family interacting protein 2)
- DGKA (diacylglycerol kinase alpha)
- PLPP7 (phospholipid phosphatase 7 (inactive))
- ATP9A (ATPase phospholipid transporting 9A)
- AGAP1 (ArfGAP with GTPase domain, ankyrin repeat and PH domain 1)
- ATP8B4 (ATPase phospholipid transporting 8B4 (putative))
- PLD2 (phospholipase D2)
- AGPAT3 (1-acylglycerol-3-phosphate O-acyltransferase 3)
- ATP11B (ATPase phospholipid transporting 11B (putative))
- DGKH (diacylglycerol kinase eta)
- ATP10B (ATPase phospholipid transporting 10B (putative))
- PLPPR5 (phospholipid phosphatase related 5)
- PLPP3 (phospholipid phosphatase 3)
- DGKI (diacylglycerol kinase iota)
- LIPH (lipase H)
- ATP8B2 (ATPase phospholipid transporting 8B2)
- PDE4D (phosphodiesterase 4D)
- PLPP5 (phospholipid phosphatase 5)
- PLTP (phospholipid transfer protein)
- ATP8B1 (ATPase phospholipid transporting 8B1)
- DGKG (diacylglycerol kinase gamma)
- OSBPL1A (oxysterol binding protein like 1A)
- CDS2 (CDP-diacylglycerol synthase 2)
- AGAP2 (ArfGAP with GTPase domain, ankyrin repeat and PH domain 2)
- DGKQ (diacylglycerol kinase theta)
- AGPAT1 (1-acylglycerol-3-phosphate O-acyltransferase 1)
- PLPP1 (phospholipid phosphatase 1)
- GPLD1 (glycosylphosphatidylinositol specific phospholipase D1)
- LCLAT1 (lysocardiolipin acyltransferase 1)
- GPAT4 (glycerol-3-phosphate acyltransferase 4)
- NAPEPLD (N-acyl phosphatidylethanolamine phospholipase D)
- AGPAT4 (1-acylglycerol-3-phosphate O-acyltransferase 4)
- DDHD2 (DDHD domain containing 2)
- PLPPR4 (phospholipid phosphatase related 4)
- ATP11A (ATPase phospholipid transporting 11A)
- AGPAT2 (1-acylglycerol-3-phosphate O-acyltransferase 2)
- DDHD1 (DDHD domain containing 1)
- OSBPL2 (oxysterol binding protein like 2)
- ACAP2 (ArfGAP with coiled-coil, ankyrin repeat and PH domains 2)
- ATP8B3 (ATPase phospholipid transporting 8B3)
- AGK (acylglycerol kinase)

Link: http://www.hmdb.ca/metabolites/HMDB07865
